Set: PMC2775948__F2
Species: Homo sapiens
Database: Harmonizome dataset PFOCR Pathway Figure Associations 2024
Description: Integrated Proteomic Analysis of Human Cancer Cells and Plasma from Tumor Bearing Mice for Ovarian Cancer Biomarker Discovery (Pathway Figure Optical Character Recognition, )
Study: PMC2775948
Link: https://pfocr.wikipathways.org/figures/PMC2775948__F2.html
Set type: pathway
Association: protein-pathway associations extracted from figures in published literature
Measurement: association by literature curation

Genes (32):
AIM2, APOB, AR, C3AR1, CASP14, CST7, CTSB, ENPP1, FASN, FBLN1, FBLN2, FSTL1, GCNT1, GLRX2, IFI30, IGFBP2, IGFBP4, LCN2, LYZ, MARCO, MERTK, NEU3, PLAA, PROS1, PTGES3,
SCGB3A1, SIRPA, SLC12A7, TGFB1, THBS1, TYRO3, UNK
